Organism: Sus scrofa
Source: Gene Ontology annotations
Aspect: biological process
Evidence codes: IEA electronic annotation

Genes annotated directly (2):
- AREL1 (apoptosis resistant E3 ubiquitin protein ligase 1): involved in, IEA
- KLHL20 (kelch like family member 20): involved in, IEA

GO term: protein K33-linked ubiquitination
A protein ubiquitination process in which a polymer of ubiquitin, formed by linkages between lysine residues at position 33 of the ubiquitin monomers, is added to a protein.
Identifier: GO:1990390
Parent terms: is a protein polyubiquitination
